Organism: Rattus norvegicus
Source: miRDB v6.0
Method: targets predicted by MirTarget, scored from 50 to 100; a score above 80 is most likely real

Predicted targets, score 80 to 90 (50):
Ak5, Akr7a2, Armcx2, Atg4a, B3galt2, B3gnt8, C14h5orf52, Casp7, Cer1, Copb1, Cpne4, Cpsf6, Dhx32, Enc1, Fam168b, Fbxo33, Fnip1, Gap43, Gstt2, H6pd, Igsf1, Il22ra2, Kcnc2, Lamp3, Lgr4,
Maff, Mapk14, Mepe, Mlf1, Mtss1, Naa30, Palmd, Pcgf3, Pdia5, Pla2g2e, Ppp4r3b, Psph, Ptprn2, Spon1, Spry1, Taf2, Tbpl1, Tmem243, Trub1, Ube3a, Usp31, Uxs1, Wwc2, Zfp423, Zfr

Predicted targets, score 90 to 100 (35):
Actn3 Atp5mg Bcor Cav2 Cbfb Cdk19 Chlsn Dkk1 Eif4a1 Esd Hint3 Homer1 Hspa4 Impdh1 Kif23 Lamc1 Mettl6 Mfsd6 Mob1b Ndufc2 Nfat5 Npl Ogfr Ogt Ostm1
Pfn1 Ppp1r1c Ppp2r1b Rap2c Runx2 Slc18a2 Slc25a51 Slitrk5 Thoc2 Tmem109

microRNA: rno-miR-871-5p
